Golgi membrane
Xenopus laevis, Gene Ontology annotations

The lipid bilayer surrounding any of the compartments of the Golgi apparatus.

Identifier: GO:0000139
Synonyms: Golgi apparatus membrane
Parent terms: is a bounding membrane of organelle; part of Golgi apparatus
Aspect: cellular component
Evidence codes: IDA direct assay; IEA electronic annotation; ISS sequence or structural similarity

Genes annotated directly (6):
- hace1.L (HECT domain and ankyrin repeat containing E3 ubiquitin protein ligase 1 L homeolog): located in, ISS
- scap.S (SREBF chaperone S homeolog): located in, IEA; ISS
- pgap2.L (post-GPI attachment to proteins 2 L homeolog): located in, IEA; ISS
- st8sia1.L (ST8 alpha-N-acetyl-neuraminide alpha-2,8-sialyltransferase 1 L homeolog): located in, IDA PMID:17333390; IEA
- slc35a5.S (solute carrier family 35 member A5 S homeolog): is active in, ISS | located in, IEA
- cadm4.L (cell adhesion molecule 4 L homeolog): located in, ISS

Genes annotated directly: located in, IEA (472):
a4gnt.L, abca5.L, abcb6.L, abo2.L, abo2.S, acbd3.L, acbd3.S, ap3d1.L, ap3d1.S, arcn1.L, arf5.L, arfgap2.L, arfgap2.S, arfgap3.L, arfgap3.S, arfip1.L, arfip1.S, arfip2.L, arhgap21.L, arhgap21.S, arhgap23.L, arhgap23.S, arl3.L, arl3.S, atl1.L,
atl1.S, b3galnt2.L, b3galt1.L, b3galt1.S, b3galt1l.2.L, b3galt2.L, b3galt2l.2.L, b3galt2l.4.L, b3galt2l.5.L, b3galt2l.6.S, b3galt2l.7.S, b3galt4.L, b3galt5.2.S, b3galt5l.L, b3galt6.L, b3galt6.S, b3gat1.S, b3gat1l.L, b3gat1l.S, b3gat2.L, b3gat2.S, b3gat3.L, b3gnt2.L, b3gnt2.S, b3gnt3.2.L,
b3gnt3.S, b3gnt4.L, b3gnt4.S, b3gnt5.L, b3gnt5.S, b3gnt7.L, b3gnt7.S, b3gnt9.L, b4galnt1.L, b4galnt1.S, b4galnt2.L, b4galt1.2.S, b4galt1.L, b4galt1.S, b4galt1l.L, b4galt2.L, b4galt2.S, b4galt3.L, b4galt3.S, b4galt3l1.L, b4galt3l1.S, b4galt3l2.L, b4galt3l2.S, b4galt4.L, b4galt4.S,
b4galt5.L, b4galt5.S, b4galt6.L, b4galt6.S, b4galt7.L, b4galt7.S, b4gat1.L, bet1l.S, casd1.L, casd1.S, cav1.L, cav1.S, cav2.L, cav2.S, cav3.2.L, cav3.2.S, cav3.L, chpt1.L, chpt1.S, chst1.L, chst1.S, chst10.L, chst11.L, chst11.S, chst12.L,
chst12.S, chst13.L, chst13.S, chst14.L, chst2.L, chst2.S, chst3.L, chst5.L, chst6.L, chst7.L, chst7.S, chst8.L, chst8.S, chst9l.3.L, chst9l.3.S, chst9l.S, clcc1.S, clcn5.L, clstn2.S, clstn3.L, clstn3.S, cog1.S, cog2.S, cog3.L, cog3.S,
cog4.L, cog5.L, cog6.L, cog6.S, cog7.L, cog7.S, cog8.L, copa.L, copa.S, copb1.L, copb1.S, copb2.L, copb2.S, cope.L, cope.S, copg1.L, copg1.S, copg2.S, copz1.L, copz1.S, cux1.L, cux1.S, dbnl.L, dbnl.S, dhcr24.L,
dhcr24.S, dhh.L, dhh.S, dop1a.L, dop1b.S, drd2.L, drd2.S, ebag9.L, ebag9.S, ece2.L, ece2.S, emp2.L, emp2.S, ergic1.L, ergic1.S, ergic2.S, ergic3.L, ergic3.S, fndc3a.L, fndc3a.S, fut4.S, fut6.2.L, fzd5.L, fzd5.S, gabarapl2.L,
gabarapl2.S, gal3st1.L, gal3st1.S, gal3st4.2.L, gal3st4.3.L, gal3st4.3.S, gal3st4.5.L, gal3st4.5.S, galnt1.S, galnt10.L, galnt11.L, galnt11.S, galnt12.L, galnt13.L, galnt13.S, galnt14.L, galnt14.S, galnt15.L, galnt16.L, galnt17.L, galnt17.S, galnt18.L, galnt18.S, galnt2.S, galnt3.L,
galnt3.S, galnt4.L, galnt5.L, galnt5.S, galnt6.3.L, galnt6.S, galnt7.L, galnt7.S, galnt9.L, galnt9.S, gask1b.S, gba2.S, gcnt1.L, gcnt1.S, gcnt2.2.L, gcnt2.2.S, gcnt3.L, gcnt3.S, glt8d1.L, gnpnat1.L, gnptab.L, gnptab.S, golga1.L, golga1.S, golga5.L,
golga5.S, golga7.L, golga7.S, golga7b.L, golga7b.S, golim4.L, golim4.S, golt1b.S, gopc.L, gopc.S, gorasp1.L, gorasp2.L, gorasp2.S, gosr1.L, gosr1.S, gper1.L, gper1.S, gpr89b.L, has2.L, has2.S, has3.S, hpd-like.2.L, hpd.L, hs2st1.L, hs2st1.S,
hs3st2.L, hs3st2.S, hs3st3a1.L, hs3st5.L, hs3st6.L, hs3st6.S, ihh.L, ihh.S, itm2b.L, kdelr3.S, large1.L, large2.L, large2.S, leprot.L, leprot.S, lfng.L, lfng.S, lman2.L, lman2.S, lman2l.L, lman2l.S, lyset.L, man1c1.S, man2a1.L, man2a2.L,
man2a2.S, manea.L, maneal.L, maneal.S, mapkap1.L, mapkap1.S, marchf4.S, marchf9.L, marchf9.S, mbtps1.L, mgat1.L, mgat1.S, mgat4a.L, mgat4a.S, mgat5.L, mgat5b.L, mmgt1.L, mmgt1.S, mospd1.L, mtor.L, naa60.L, naa60.S, napepld.L, napepld.S, nat8.6.S,
ndfip1.L, ndfip1.S, ndst1.S, nras.L, pdcd10.L, pdcd10.S, pgap3.L, pgap4.L, pi4k2b.S, pikfyve.L, pitpnb.2.L, pitpnb.S, pkmyt1.L, pkmyt1.S, plce1.L, pld1.L, pld1.S, plpp3.L, plpp3.S, pofut3.L, pofut4.L, pofut4.S, pomgnt1.S, psen1.L, psen2.L,
psen2.S, pxylp1.L, pxylp1.S, rab11fip5.L, rab12.L, rab12.S, rab2a.S, rab2b.L, rab2b.S, rab36.L, rasgrp1.L, rasgrp1.S, rfng.L, rhbdf1.S, rheb.L, rheb.S, rnf24.L, rock1.L, rock1.S, rtf2.L, rtn3.L, rtn3.S, scap.L, scoc.L, sec16a.L,
sec16a.S, sgms1.L, sgms1.S, sh3glb1.L, sh3glb1.S, shh.L, shh.S, slc10a7.L, slc10a7.S, slc30a7.L, slc30a7.S, slc35a1.L, slc35a1.S, slc35a2.L, slc35a2.S, slc35a3.2.L, slc35a3.2.S, slc35a3.L, slc35a4.S, slc35a5.L, slc50a1.L, slc9a8.S, smpd3.L, smpd3.S, smpd4.L,
snap29.L, snap29.S, sppl2b.S, spring1.L, srebf1.L, srebf1.S, srebf2.L, srebf2.S, st3gal3.S, st3gal4.L, st3gal5.L, st3gal5.S, st3gal6.L, st3gal6.S, st6galnac2.L, st6galnac2.S, st6galnac3.L, st6galnac5.L, st6galnac6.S, st8sia2.L, st8sia2.S, st8sia3.L, st8sia3.S, st8sia4.L, st8sia4.S,
st8sia5.L, st8sia6.S, stx10.L, stx12.L, stx16.L, stx16.S, stx5.L, stx5.S, stx6.L, stx6.S, surf4.2.L, surf4.S, sys1.L, sys1.S, tmem167a.L, tmem167b.L, tmem167b.S, tmem59.L, tmem59.S, tmem59l.L, tmem59l.S, tmem87a.L, tmem87a.S, tmem87b.L, tnks.S,
tnks2.S, tpst1.L, tpst1.S, tpst2.L, tpst2.S, trim23.L, trim23.S, ugcg.L, ugcg.S, unc50.L, unc50.S, uso1.L, uso1.S, usp32.L, usp32.S, ust.S, vps45.S, vti1a.S, wls.L, wls.S, XB5922676.S, XB5932841.L, XB5932841.S, XB990816.L, XB990816.S,
xylt1.L, xylt1.S, xylt2.L, yif1b.L, yif1b.S, yipf1.L, yipf2.S, yipf4.L, yipf4.S, yipf5.S, yipf6.L, yipf7.L, ykt6.L, ykt6.S, zdhhc13.L, zdhhc17.L, zdhhc17.S, zdhhc4.L, zdhhc8.L, zdhhc8.S, zdhhc9.L, zdhhc9.S

Genes annotated directly: located in, ISS; IEA (13):
armh3.L, kdelr1.L, kdelr1.S, kdelr2.L, kdelr3.L, pi4k2b.L, pld3.L, pmepa1.L, sacm1l.L, scamp5.2.L, scamp5.2.S, spring1.S, zdhhc15.L
